Compound: 9-Anthroic acid
Species: Homo sapiens
Database: DSigDB
Evidence: text mining of abstracts

Genes named with it (33):
- AAVS1 (adeno-associated virus integration site 1): PMID 22512915, 23474049, 21513817, 24203096, 22279570, 23624587
- ALB (albumin): PMID 20173346, 20173346, 20699621, 21882233, 23379500, 24349116
- ASPA (aspartoacylase): PMID 23594281, 24356554, 24286516, 24638390, 23186390, 22157233
- BTG3 (BTG anti-proliferation factor 3): PMID 23897253, 22856237, 21136260, 21905502, 21924935, 23957616
- C5AR1 (complement C5a receptor 1): PMID 22942199, 23201854, 22034638, 23785491, 23785491, 22675451
- CD4 (CD4 molecule): PMID 23553415, 23754241, 21190299, 20155828, 21591460, 20378710
- CSF3 (colony stimulating factor 3): PMID 20498238, 20491791, 21921379, 21921379, 21885400, 21885400
- CTSG (cathepsin G): PMID 20878344, 23375711, 22127712, 22107137, 22241891
- CYREN (cell cycle regulator of NHEJ): PMID 23252657, 22298792, 23260573, 24273222, 20480198, 22778463
- EREG (epiregulin): PMID 20878344, 21755757, 22516991, 23439740, 24265897, 20981310
- F9 (coagulation factor IX): PMID 19833618, 22052057, 22861362, 24128780, 22241891, 21314005
- HBB (hemoglobin subunit beta): PMID 24672300, 24403845, 20361278, 23387284, 24638388, 21674416
- HLA-DRB5 (major histocompatibility complex, class II, DR beta 5): PMID 23295693, 22464367, 21354458, 23751397, 24783249
- IL13 (interleukin 13): PMID 21329543, 20378710, 22025058, 22794678, 22707776, 24136903
- IL27 (interleukin 27): PMID 22442208, 23799890, 19770659, 20100727, 20100727, 21190299
- IL6 (interleukin 6): PMID 24737910, 21411717, 21411717, 22052057, 24079687, 20100727
- LAMP2 (lysosome associated membrane protein 2): PMID 20236493, 19823088, 22323643, 24203998, 22309950, 21422922
- LDHA (lactate dehydrogenase A): PMID 24587028, 19306076, 25026804, 22157233, 23448537
- LTF (lactotransferrin): PMID 23201854, 23801923, 24868269, 20878344, 23785491, 22675451
- MPO (myeloperoxidase): PMID 22983617, 21687647, 23897253, 19874374, 22466401, 21119331
- NACC1 (nucleus accumbens associated 1): PMID 22940554, 23340459, 20032014, 22127712, 22241891
- NELFCD (negative elongation factor complex member C/D): PMID 22921085, 22089093, 20100727, 21190299, 23330816
- OPTN (optineurin): PMID 21120490, 23785491, 22675451, 21411717, 22052057, 22152684
- PITX1 (paired like homeodomain 1): PMID 23030356, 20453446, 22466833, 22516991, 23439740, 24623299
- PLCB4 (phospholipase C beta 4): PMID 24779303, 20535471, 22791638, 20329579, 24726766, 24726766
- PRG4 (proteoglycan 4): PMID 22137445, 22516991, 22516991, 22111058, 24816528, 23776613
- REG3A (regenerating family member 3 alpha): PMID 24289197, 20476588, 20400925, 23293138, 23570759, 24638333
- RHO (rhodopsin): PMID 22454754, 21863249, 22927731, 24021028, 21484179, 20926103
- SGCD (sarcoglycan delta): PMID 24638388, 24638804, 24638390, 24638288, 24638333, 24638400
- SYF2 (SYF2 pre-mRNA splicing factor): PMID 21687647, 22466401, 23380137, 22962314, 22854803, 23292177
- TLR9 (toll like receptor 9): PMID 21494184, 21915309, 21149241, 21149241, 24773611, 22288585
- TNF (tumor necrosis factor): PMID 21859691, 21293157, 23454614, 20032014, 24079687, 19576598
- USO1 (USO1 vesicle transport factor): PMID 23364664, 23762073, 23474049, 23606701, 23843034, 24737903
